ANGPTL3 messenger RNA (ANGPTL3 mRNA)
Therapeutic Target Database, clinical trial target

Gene: ANGPTL3
Synonyms: UNQ153/PRO179 (mRNA); Angiopoietin-related protein 3 (mRNA); Angiopoietin-like protein 3 (mRNA); Angiopoietin-5 (mRNA); ANGPT5 (mRNA); ANG-5 (mRNA)
Class: mRNA target
Function: Proposed to play a role in the trafficking of energy substrates to either storage or oxidative tissues in response to food intake. Has a stimulatory effect on plasma triglycerides (TG), which is achieved by suppressing plasma TG clearance via inhibition of LPL activity. The inhibition of LPL activity appears to be an indirect mechanism involving recruitment of proprotein convertases PCSK6 and FURIN to LPL leading to cleavage and dissociation of LPL from the cell surface; the function does not require ANGPTL3 proteolytic cleavage but seems to be mediated by the N-terminal domain, and is not inhibited by GPIHBP1. Can inhibit endothelial lipase, causing increased plasma levels of high density lipoprotein (HDL) cholesterol and phospholipids. Can bind to adipocytes to activate lipolysis, releasing free fatty acids and glycerol. Suppresses LPL specifically in oxidative tissues which is required to route very low density lipoprotein (VLDL)-TG to white adipose tissue (WAT) for storage in response to food; the function may involve cooperation with circulating, liver-derived ANGPTL8 and ANGPTL4 expression in WAT. Contributes to lower plasma levels of low density lipoprotein (LDL)-cholesterol by a mechanism that is independent of the canonical pathway implicating APOE and LDLR. May stimulate hypothalamic LPL activity. Acts in part as a hepatokine that is involved in regulation of lipid and glucose metabolism.

Drugs by highest clinical status
Phase 2: ARO-ANG3; Vupanorsen
Phase 1: ISIS-ANGPTL3
